NTRK2 (neurotrophic receptor tyrosine kinase 2)
Homo sapiens, KEA3, BioGRID 2021 library

Content: binding partners from BioGRID

Interacting proteins (32):
- AP1B1 (adaptor related protein complex 1 subunit beta 1)
- BDNF (brain derived neurotrophic factor)
- EGFR (epidermal growth factor receptor)
- ERBB2 (erb-b2 receptor tyrosine kinase 2)
- ERBB4 (erb-b2 receptor tyrosine kinase 4)
- FRS2 (fibroblast growth factor receptor substrate 2)
- FYN (FYN proto-oncogene, Src family tyrosine kinase)
- GIPC1 (GIPC PDZ domain containing family member 1)
- GRB10 (growth factor receptor bound protein 10)
- HSP90AA1 (heat shock protein 90 alpha family class A member 1)
- KCNA3 (potassium voltage-gated channel subfamily A member 3)
- NCK2 (NCK adaptor protein 2)
- NDFIP1 (Nedd4 family interacting protein 1)
- NGFR (nerve growth factor receptor)
- NMNAT1 (nicotinamide nucleotide adenylyltransferase 1)
- NTF3 (neurotrophin 3)
- NTF4 (neurotrophin 4)
- PIK3R1 (phosphoinositide-3-kinase regulatory subunit 1)
- PLCG1 (phospholipase C gamma 1)
- POLR2G (RNA polymerase II subunit G)
- PTPN1 (protein tyrosine phosphatase non-receptor type 1)
- RANBP9 (RAN binding protein 9)
- SH2B1 (SH2B adaptor protein 1)
- SHC1 (SHC adaptor protein 1)
- SHC3 (SHC adaptor protein 3)
- SHC4 (SHC adaptor protein 4)
- SNCA (synuclein alpha)
- SOCS2 (suppressor of cytokine signaling 2)
- SORT1 (sortilin 1)
- SQSTM1 (sequestosome 1)
- TNK2 (tyrosine kinase non receptor 2)
- TRAF6 (TNF receptor associated factor 6)
